CTF1 (Homo sapiens): relations recorded in curated interaction databases

CTF1 interacts with APP (BioGRID) [PMID 21832049]; ATF2 (BIND) [PMID 15546613]; CRLF1 (BioGRID) [PMID 33961781]; E2F4 (BIND) [PMID 11799067, 15525513, 15782160]; EP300 (BioGRID) [PMID 11030335]; ESR1 (BIND) [PMID 15345050]; FBXO2 (BioGRID) [PMID 33961781]; H3-4 (BIND) [PMID 16025112]; IL6ST (HPRD) [PMID 11834704]; JUN (BIND) [PMID 15546613]; LIFR (BioGRID/HPRD) [PMID 11834704, 33961781]; MAGEA6 (IntAct/BioGRID) [PMID 25416956, 32296183]; POLR2A (BIND) [PMID 15899964]; RBL2 (BIND) [PMID 15525513]; S100A1 (BioGRID) [PMID 34933172]; S100A6 (BioGRID) [PMID 33961781, 34933172]; S100P (BioGRID) [PMID 34933172]; SCGN (BioGRID) [PMID 33961781]; SORT1 (IntAct) [PMID 20584990]; SP1 (BIND) [PMID 3040262]; TAF1 (BIND) [PMID 15899964, 15988478]; TAF7 (DIP) [PMID 7824954]; TFAP2A (BIND) [PMID 3040262]; TLX1 (BioGRID) [PMID 16357834]; YBX1 (BIND) [PMID 15750632].
CTF1 interacts with ZEB1 (BIND) [PMID 15674322].